Organism: Homo sapiens
Source: Harmonizome dataset GO Biological Process Annotations 2025
Set type: biological process
Association: gene-biological process associations from curated gene annotations
Measurement: association by literature curation

Genes (36):
AGER, AIF1, APP, AZU1, C1QA, C5AR1, CD93, CLU, CRTC3, CX3CL1, DYSF, EDN2, FCER2, FCGR3B, FOXP1, IFI35, IFNG, IFNGR1, IL13, IL4, ITGAM, ITGB2, JAK2, LBP, MAPT,
NMI, PLCG2, SBNO2, SLC11A1, SNCA, SYK, TLR1, TLR4, TMEM106A, TNF, TREM2

Gene set: macrophage activation
A change in morphology and behavior of a macrophage resulting from exposure to a cytokine, chemokine, cellular ligand, or soluble factor. (Gene Ontology, GO_0042116)
Link: http://amigo.geneontology.org/amigo/term/GO:0042116
